Organism: Mus musculus
Source: Gene Ontology annotations
Aspect: biological process
Evidence codes: IDA direct assay; IEA electronic annotation; ISO sequence orthology

Genes annotated directly (7):
- Cdk4 (cyclin dependent kinase 4): acts upstream of or within, IDA PMID:8543804
- Zfp683 (zinc finger protein 683): involved in, ISO
- Nfatc4 (nuclear factor of activated T cells, cytoplasmic, calcineurin dependent 4): involved in, ISO
- Plcb1 (phospholipase C, beta 1): involved in, ISO; IEA
- Zc3h12a (zinc finger CCCH type containing 12A): involved in, IDA PMID:23185455
- Foxp1 (forkhead box P1): involved in, ISO
- Cav3 (caveolin 3): involved in, IEA

GO term: cellular response to ionomycin
Any process that results in a change in state or activity of a cell (in terms of movement, secretion, enzyme production, gene expression, etc.) as a result of an ionomycin stimulus.
Identifier: GO:1904637
Parent terms: is a cellular response to ether; is a cellular response to fatty acid; is a response to ionomycin
